Gene list: r5 part of the vestibular column
Species: Mus musculus (genes given as human orthologs)
Database: Harmonizome dataset Allen Brain Atlas Adult Mouse Brain Tissue Gene Expression Profiles
Set type: tissue
Association: gene-tissue associations by differential expression of gene across tissues
Measurement: gene expression by in situ hybridization

High expression (145):
- KCNJ13 (potassium inwardly rectifying channel subfamily J member 13)
- RGP1 (RGP1 partner of RAB6A GEF complex)
- SIGLEC1 (sialic acid binding Ig like lectin 1)
- ST13 (ST13 Hsp70 interacting protein)
- SQSTM1 (sequestosome 1)
- EXOC3L1 (exocyst complex component 3 like 1)
- OSM (oncostatin M)
- FANCM (FA complementation group M)
- SCGB3A1 (secretoglobin family 3A member 1)
- UBE2R2 (ubiquitin conjugating enzyme E2 R2)
- MRPL34 (mitochondrial ribosomal protein L34)
- MRS2 (magnesium transporter MRS2)
- MS4A5 (membrane spanning 4-domains A5)
- ZBTB18 (zinc finger and BTB domain containing 18)
- MRPL20 (mitochondrial ribosomal protein L20)
- BPIFC (BPI fold containing family C)
- FOXR1 (forkhead box R1)
- NEK9 (NIMA related kinase 9)
- GLS2 (glutaminase 2)
- DDX52 (DExD-box helicase 52)
- PYROXD1 (pyridine nucleotide-disulphide oxidoreductase domain 1)
- PTRHD1 (peptidyl-tRNA hydrolase domain containing 1)
- OSBPL7 (oxysterol binding protein like 7)
- ACO2 (aconitase 2)
- TMEM169 (transmembrane protein 169)
- KRT73 (keratin 73)
- SALL4 (spalt like transcription factor 4)
- LRPPRC (leucine rich pentatricopeptide repeat containing)
- CC2D1B (coiled-coil and C2 domain containing 1B)
- FBXL8 (F-box and leucine rich repeat protein 8)
- CCDC174 (coiled-coil domain containing 174)
- MVB12B (multivesicular body subunit 12B)
- MPC2 (mitochondrial pyruvate carrier 2)
- MRPS10 (mitochondrial ribosomal protein S10)
- RECQL4 (RecQ like helicase 4)
- FUT9 (fucosyltransferase 9)
- MMP2 (matrix metallopeptidase 2)
- CFAP96 (cilia and flagella associated protein 96)
- ZNF398 (zinc finger protein 398)
- ASB14 (ankyrin repeat and SOCS box containing 14)
- PRSS58 (serine protease 58)
- TCAIM (T cell activation inhibitor, mitochondrial)
- GGA3 (golgi associated, gamma adaptin ear containing, ARF binding protein 3)
- OGDH (oxoglutarate dehydrogenase)
- VAMP8 (vesicle associated membrane protein 8)
- IGSF23 (immunoglobulin superfamily member 23)
- RPP14 (ribonuclease P/MRP subunit p14)
- PCOLCE2 (procollagen C-endopeptidase enhancer 2)
- CST3 (cystatin C)
- TRIM72 (tripartite motif containing 72)
- MGMT (O-6-methylguanine-DNA methyltransferase)
- OGDHL (oxoglutarate dehydrogenase L)
- USP8 (ubiquitin specific peptidase 8)
- SAA2-SAA4 (SAA2-SAA4 readthrough)
- MRPS9 (mitochondrial ribosomal protein S9)
- ATG2A (autophagy related 2A)
- KIF3B (kinesin family member 3B)
- FKBP2 (FKBP prolyl isomerase 2)
- LRRC3C (leucine rich repeat containing 3C)
- RNASEH1 (ribonuclease H1)
- MVB12A (multivesicular body subunit 12A)
- CCDC42 (coiled-coil domain containing 42)
- SLC16A1 (solute carrier family 16 member 1)
- MECR (mitochondrial trans-2-enoyl-CoA reductase)
- SCARF2 (scavenger receptor class F member 2)
- RASSF4 (Ras association domain family member 4)
- BRS3 (bombesin receptor subtype 3)
- RXFP4 (relaxin family peptide/INSL5 receptor 4)
- AZGP1 (alpha-2-glycoprotein 1, zinc-binding)
- PREP (prolyl endopeptidase)
- TRMU (tRNA mitochondrial 2-thiouridylase)
- DUSP28 (dual specificity phosphatase 28)
- EIF2A (eukaryotic translation initiation factor 2A)
- PKN3 (protein kinase N3)
- SMIM19 (small integral membrane protein 19)
- ZNF597 (zinc finger protein 597)
- HELQ (helicase, POLQ like)
- DNAJC18 (DnaJ heat shock protein family (Hsp40) member C18)
- MAP2K7 (mitogen-activated protein kinase kinase 7)
- FKBP7 (FKBP prolyl isomerase 7)
- NDUFB8 (NADH:ubiquinone oxidoreductase subunit B8)
- NAALAD2 (N-acetylated alpha-linked acidic dipeptidase 2)
- SIGLEC8 (sialic acid binding Ig like lectin 8)
- TRPM7 (transient receptor potential cation channel subfamily M member 7)
- AQP1 (aquaporin 1 (Colton blood group))
- CPEB3 (cytoplasmic polyadenylation element binding protein 3)
- DDX49 (DEAD-box helicase 49)
- ODF1 (outer dense fiber of sperm tails 1)
- STARD9 (StAR related lipid transfer domain containing 9)
- VDAC1 (voltage dependent anion channel 1)
- KCND1 (potassium voltage-gated channel subfamily D member 1)
- SLC60A2 (solute carrier family 60 member 2)
- LPCAT2 (lysophosphatidylcholine acyltransferase 2)
- SLC31A1 (solute carrier family 31 member 1)
- PTGER1 (prostaglandin E receptor 1)
- FOLR1 (folate receptor alpha)
- PRMT9 (protein arginine methyltransferase 9)
- MREG (melanoregulin)
- TFDP2 (transcription factor Dp-2)
- GPX2 (glutathione peroxidase 2)
- ACOT4 (acyl-CoA thioesterase 4)
- PRXL2A (peroxiredoxin like 2A)
- SLC22A15 (solute carrier family 22 member 15)
- ESRRG (estrogen related receptor gamma)
- PLEKHN1 (pleckstrin homology domain containing N1)
- SUSD1 (sushi domain containing 1)
- UQCR10 (ubiquinol-cytochrome c reductase, complex III subunit X)
- NDUFA9 (NADH:ubiquinone oxidoreductase subunit A9)
- KCNJ10 (potassium inwardly rectifying channel subfamily J member 10)
- DMGDH (dimethylglycine dehydrogenase)
- OTOP2 (otopetrin 2)
- BLOC1S5 (biogenesis of lysosomal organelles complex 1 subunit 5)
- ACAD9 (acyl-CoA dehydrogenase family member 9)
- STEAP1 (STEAP family member 1)
- MAP3K4 (mitogen-activated protein kinase kinase kinase 4)
- FNDC5 (fibronectin type III domain containing 5)
- RIC3 (RIC3 acetylcholine receptor chaperone)
- NIBAN2 (niban apoptosis regulator 2)
- IGFBP2 (insulin like growth factor binding protein 2)
- PDE12 (phosphodiesterase 12)
- TEKT5 (tektin 5)
- C1QBP (complement C1q binding protein)
- C4orf51 (chromosome 4 open reading frame 51)
- KIF2B (kinesin family member 2B)
- GIMAP1-GIMAP5 (GIMAP1-GIMAP5 readthrough)
- UQCR11 (ubiquinol-cytochrome c reductase, complex III subunit XI)
- CYP7A1 (cytochrome P450 family 7 subfamily A member 1)
- DMXL1 (Dmx like 1)
- SMAD6 (SMAD family member 6)
- IL1A (interleukin 1 alpha)
- ZNF326 (zinc finger protein 326)
- KIFC3 (kinesin family member C3)
- CORO6 (coronin 6)
- TCAF2 (TRPM8 channel associated factor 2)
- CHCHD7 (coiled-coil-helix-coiled-coil-helix domain containing 7)
- NPB (neuropeptide B)
- INSR (insulin receptor)
- C3orf62 (chromosome 3 open reading frame 62)
- TMEM232 (transmembrane protein 232)
- NDUFA10 (NADH:ubiquinone oxidoreductase subunit A10)
- CCDC38 (coiled-coil domain containing 38)
- S1PR2 (sphingosine-1-phosphate receptor 2)
- CLDN1 (claudin 1)
- HADHB (hydroxyacyl-CoA dehydrogenase trifunctional multienzyme complex subunit beta)
- RUVBL2 (RuvB like AAA ATPase 2)

Low expression (155):
RAMP1, SYT5, VAX1, CERCAM, NUPR1, SLC33A2, OPN1LW, MID1, DGKG, PCDHA2, DAB1, MAB21L3, DNASE1, SPINDOC, TAF12, UQCRQ, CATSPERG, RNASE10, PPEF2, TREM1, PLOD2, CRY2, SECTM1, EPHA7, FGD6,
TSPAN10, NAA35, CRLS1, PCDH18, CDPF1, SLC14A2, CCSAP, SOX6, CST11, MICAL1, SPINK1, SLC25A38, CCDC125, CCDC27, POLR3H, RHCG, CDC25C, OPLAH, SLC6A6, MARCHF1, LIX1, MPO, RNASE13, GDF2, MYOCD,
ADRA2B, PELI1, LRRC3B, CXCL13, HSD17B6, JAM2, UBE2G2, FREY1, CBX2, PDILT, CIDEA, FANCB, SERPINB13, CALHM5, CD300C, PTPRU, LLGL2, CGA, FBXW4, TDP1, PCSK1, SPINT1, UQCC4, NXPH2, DHFR,
RASL11A, PUM1, ARG2, SERPINI2, NARS2, CYB561D1, POU5F1, ARID1B, GNAO1, BPIFB3, DLX6, FGG, AKNAD1, GNAT2, TBX6, CCR6, EXTL3, DAPK2, CRIP1, MPZL1, SELENOK, DNASE1L3, WIF1, SYTL4, SLC2A4,
CRADD, SRPX2, OSGEP, KCNQ5, CPA5, PLB1, NT5C2, PDLIM5, HERC1, SPIC, PXK, SLC36A2, AADAC, ATP11B, CFI, SCN2A, CDH16, KRI1, AMN, PRRT4, SLC12A7, CIAO3, RNF2, RAB5C, VSIR,
CYP17A1, IL22RA1, TGFB1I1, SGCZ, RRAS, EXOC6, TENM4, ENOX1, DCTN6, CNIH3, GHRHR, MAS1, PRKG2, SYT6, MTMR9, RASL10A, WDR25, PRDM1, UNC5D, SLTM, P2RX3, TXNDC11, CRYL1, NIPAL2, SH3GL3,
MCM3, YIPF5, LHX6, VAMP2, AP5M1
